autosomal recessive myogenic arthrogryposis multiplex congenita
Homo sapiens, GenCC gene-disease validity submissions

Identifier: MONDO:0017892

Genes (1):
- SYNE1 (spectrin repeat containing nuclear envelope protein 1): supportive (autosomal recessive, Orphanet) PMID:19542096
